Cerebral Cavernous Malformations
Homo sapiens, miEAA, HMDD precursor

microRNAs (5):
hsa-let-7b hsa-mir-181a-2 hsa-mir-361 hsa-mir-370 hsa-mir-95
